# Chronic myeloid leukemia

Organism: Homo sapiens
Source: Enrichr library Rare Diseases GeneRIF ARCHS4 Predictions
Set type: genes associated with a disease
Resource: https://www.ncbi.nlm.nih.gov/gene/about-generif

Genes (200):
CTDSP1, MSN, PARVG, ISY1-RAB43, PIK3CD, TLN1, CSK, STK40, NBEAL2, UNC13D, CHST11, BCL3, TYMP, PBX2, MX2, OGFR, AKNA, VSIR, ZC3H12A, WDR81, EHD1, PIK3R5, MYO9B, ARRB2, STAT5A,
OSCAR, GMIP, PIM3, PLCB2, PRKCD, ADGRE5, HLA-A, DOCK2, DOK3, SF1, APOBR, ADAM8, CYTH1, ADAR, TLR8, FERMT3, IRF1, PPP6R1, IRF5, IGF2R, AQP9, NINJ1, SMAP2, LILRB3, ABCA7,
RIN3, GRAMD1A, PTPN6, RAPGEF1, TCIRG1, TNFAIP2, TLR2, FMNL1, GRK6, ZDHHC18, HCLS1, TNIP1, AOAH, ZNF592, DNM2, MAPKAPK2, ITGAX, LITAF, CD4, TMEM127, MAN2B1, RP11-488L18.4, HELZ2, ADCY7, TNFRSF14,
CTSS, MYO1F, SBNO2, STX11, CRTC2, ARAP1, WIPF1, XPO6, NOD2, MAP3K3, STAT5B, PILRA, ADGRE2, SIPA1, RPS6KA1, UPF1, THEMIS2, KHNYN, LAPTM5, NRROS, MPEG1, LILRB2, TICAM1, CSF2RB, LGALS9,
ARHGEF1, ARHGAP27, DOCK8, HLA-E, NADK, RHOG, TRAPPC10, DHX58, SH3BP1, ARHGAP45, DENND4B, AP5B1, NCF4, LRCH4, EML3, IL6R, FBRS, KLF13, VASP, EMILIN2, TBC1D2B, ARHGAP30, ZNF710, GNAI2, SP1,
VAV1, PTK2B, PLEKHO2, CORO1A, CYTH4, TAP1, SEPTIN9, EHBP1L1, RAB35, GBP2, MCL1, GPSM3, PPP1R18, ARHGEF2, LCP1, TRIM25, PARP10, ELL, NFKB2, SMCR8, PARP14, ELF4, TRAF1, SIGLEC9, FOSL2,
GRK2, TNFRSF1B, SUN2, NFKB1, WAS, N4BP1, UNC93B1, STAT6, ATP2A3, IL17RA, ARHGAP4, IL10RA, NCF1, PIK3AP1, LCP2, MGAT1, IL4R, NCF2, RASSF5, RELB, MYO1G, SPI1, NCF1C, GAK, RELT,
TEP1, NCF1B, RNF19B, DCAF15, STXBP2, TYK2, APBB1IP, LYN, KDM2A, FGR, HCK, PTPN1, TRAPPC14, LSP1, EFHD2, ACSL1, SYK, PRMT2IP, CMTR1, KDM6B, SLC15A3, HLA-B, NLRC5, NCKAP1L, TGFB1
